Organism: Homo sapiens
Source: Human Phenotype Ontology gene annotations

Genes with this phenotype in their diseases (18):
- ABAT (4-aminobutyrate aminotransferase): GABA aminotransaminase deficiency (OMIM:613163, 1/2)
- CSPP1 (centrosome and spindle pole associated protein 1): Joubert syndrome 21 (OMIM:615636)
- DPH1 (diphthamide biosynthesis 1): Craniofacial dysplasia-short stature-ectodermal anomalies-intellectual disability syndrome (ORPHA:459061, frequent)
- DPH2 (diphthamide biosynthesis 2): Craniofacial dysplasia-short stature-ectodermal anomalies-intellectual disability syndrome (ORPHA:459061, frequent)
- ERCC5 (ERCC excision repair 5, endonuclease): cerebrooculofacioskeletal syndrome 3 (OMIM:616570, 1/5)
- FGFR2 (fibroblast growth factor receptor 2): Apert syndrome (OMIM:101200)
- FKRP (fukutin related protein): muscular dystrophy-dystroglycanopathy (congenital with brain and eye anomalies), type A1 (OMIM:236670)
- FKTN (fukutin): muscular dystrophy-dystroglycanopathy (congenital with brain and eye anomalies), type A1 (OMIM:236670)
- GDF6 (growth differentiation factor 6): Klippel-Feil syndrome 1, autosomal dominant (OMIM:118100, occasional)
- KDM2B (lysine demethylase 2B): neurodevelopmental disorder with congenital cardiac defects and variable renal and ocular abnormalities (OMIM:621474, 1/5)
- LARGE1 (LARGE xylosyl- and glucuronyltransferase 1): muscular dystrophy-dystroglycanopathy (congenital with brain and eye anomalies), type A1 (OMIM:236670)
- PDGFRB (platelet derived growth factor receptor beta): acroosteolysis-keloid-like lesions-premature aging syndrome (OMIM:601812, 2/4)
- PLCH1 (phospholipase C eta 1): holoprosencephaly 14 (OMIM:619895, 1/4)
- POMT1 (protein O-mannosyltransferase 1): muscular dystrophy-dystroglycanopathy (congenital with brain and eye anomalies), type A1 (OMIM:236670)
- POMT2 (protein O-mannosyltransferase 2): muscular dystrophy-dystroglycanopathy (congenital with brain and eye anomalies), type A1 (OMIM:236670)
- SNORD118 (small nucleolar RNA, C/D box 118): Leukoencephalopathy with calcifications and cysts (ORPHA:542310, occasional)
- VSX1 (visual system homeobox 1): craniofacial anomalies and anterior segment dysgenesis syndrome (OMIM:614195, 1/3)
- WASHC5 (WASH complex subunit 5): Ritscher-Schinzel syndrome 1 (OMIM:220210)

Further genes annotated to more specific terms (1):
- PUF60 (poly(U) binding splicing factor 60)

Phenotype: Posterior fossa cyst
A discrete posterior fossa cerebrospinal fluid (CSF) collection that does not communicate directly with the fourth ventricle.
Identifier: HP:0007291
Parent terms: is a Abnormal posterior cranial fossa morphology; is a Intracranial cystic lesion
Child terms with annotated genes: Cerebellopontine angle arachnoid cyst (1)
